hair follicle bulge
Mus musculus, Alliance of Genome Resources curated wild-type expression

Identifier: EMAPA:37876
Parent terms: part of hair follicle
Aspect: anatomical structure

Genes expressed here (16):
- Sox13 (SRY (sex determining region Y)-box 13): (TS28, knock-in reporter) PMID:30638933
- Lgr5 (leucine rich repeat containing G protein coupled receptor 5): (TS28, knock-in reporter) PMID:20223988
- Fgf13 (fibroblast growth factor 13): (TS28, immunohistochemistry) PMID:23603273
- Smad2 (SMAD family member 2): (TS28, immunohistochemistry) PMID:22995554
- Wls (wntless WNT ligand secretion mediator): (TS28, immunohistochemistry) PMID:23029304
- Itgb4 (integrin beta 4): (TS28, immunohistochemistry) PMID:23571213
- Cd200 (CD200 molecule): (TS28, immunohistochemistry) PMID:23603273
- Tsku (tsukushi, small leucine rich proteoglycan): (TS28, knock-in reporter) PMID:22995554; (TS28, RNA in situ) PMID:22995554; 1 more
- Lef1 (lymphoid enhancer binding factor 1): (TS28, immunohistochemistry) PMID:23029304
- Lgr6 (leucine-rich repeat-containing G protein-coupled receptor 6): (TS28, knock-in reporter) PMID:23954751
- Pygo2 (pygopus 2): (TS28, RNA in situ) PMID:15234002
- Peg3 (paternally expressed 3): (TS28, immunohistochemistry) PMID:21709251
- Smad3 (SMAD family member 3): (TS28, immunohistochemistry) PMID:22995554
- Krt15 (keratin 15): (TS28, immunohistochemistry) PMID:35247391; (TS28, immunohistochemistry) PMID:21709251
- Cd34 (CD34 antigen): (TS28, immunohistochemistry) PMID:21709251; (TS28, immunohistochemistry) PMID:19303854; 2 more
- Lgr4 (leucine-rich repeat-containing G protein-coupled receptor 4): (TS28, knock-in reporter) PMID:20223988
